Organism: Homo sapiens
Source: miEAA, NPInter mature

microRNAs (29):
hsa-miR-486-3p, hsa-miR-518c-3p, hsa-miR-1261, hsa-miR-3126-3p, hsa-miR-877-3p, hsa-miR-518f-3p, hsa-miR-1299, hsa-miR-2053, hsa-miR-875-3p, hsa-miR-583, hsa-miR-629-3p, hsa-miR-561-3p, hsa-miR-548g-3p, hsa-miR-518a-3p, hsa-miR-548p, hsa-miR-3135a, hsa-miR-587, hsa-miR-384, hsa-miR-193b-3p, hsa-miR-3170, hsa-miR-1258, hsa-miR-516b-3p, hsa-miR-1287-5p, hsa-miR-1243, hsa-miR-518b,
hsa-miR-4259, hsa-miR-640, hsa-miR-518d-3p, hsa-miR-3156-5p

microRNA set: UNC5C
